# GOBP_PLATELET_ACTIVATION

Organism: Homo sapiens
Source: MSigDB 2026.2.Hs, GO biological process

platelet activation

Members (124):
ACTB ACTG1 ADAMTS13 ADAMTS18 ADGRG1 ADRA2A ADRA2B ADRA2C ALOX12 APOE AXL BLOC1S3 BLOC1S4 C1QTNF1 CD40 CD40LG CD9 CEACAM1 CELA2A CELA2B CLIC1 COL3A1 CSRP1 CTSG DGKA
DGKB DGKD DGKE DGKG DGKH DGKI DGKK DGKQ DGKZ EMILIN2 ENTPD1 F11R F2 F2R F2RL2 F2RL3 FCER1G FERMT3 FGA FGB FGG FIBP FLNA FUNDC2 GATA1
GNAQ GNAS GP1BA GP1BB GP5 GP6 GP9 HBB HRG HSPB1 HTR2A IL6 IL6R IL6ST ILK ITGB3 ITPR3 JAK2 LCK LYN MAPK14 METAP1 MFSD2B MMRN1 MYL12A
MYL9 NOS3 P2RY1 P2RY12 PDGFA PDGFB PDGFRA PDPN PEAR1 PF4 PIK3CA PIK3CB PIK3CG PLA2G4A PLCG2 PLEK PLSCR1 PPIA PRKCA PRKCD PRKCQ PRKG1 RAP2B RASA3 SAA1
SELP SERPINE2 SH2B3 SLC6A4 SRC STXBP1 STXBP3 SVEP1 SYK TEC THBD TLN1 TLR4 TMX1 TREML1 TUBB1 TYRO3 UBASH3B VAV1 VAV2 VAV3 VCL VPS33B VWF

Exact source: GO:0030168
